# potassium channel regulator activity

Organism: Homo sapiens
Source: Harmonizome dataset GO Molecular Function Annotations 2025
Set type: molecular function
Association: gene-molecular function associations from curated gene annotations
Measurement: association by literature curation

Modulates the activity of a potassium channel. (Gene Ontology, GO_0015459)

Genes (54):
ABCC9, ADRB2, AKAP9, AKT1, AMIGO1, ARPP19, CAV3, CHORDC1, DLG1, DPP10, DPP6, DRD2, DRD4, ENSA, FLNA, KCNAB1, KCNAB2, KCNAB3, KCNB1, KCNB2, KCNE1, KCNE2, KCNE3, KCNE4, KCNE5,
KCNF1, KCNG1, KCNG2, KCNG3, KCNG4, KCNIP1, KCNIP2, KCNIP3, KCNIP4, KCNK2, KCNMB1, KCNMB3, KCNMB4, KCNS1, KCNS2, KCNS3, KCNV1, KCNV2, LRRC26, LRRC38, LRRC52, LRRC55, NEDD4L, SGK1, SGK3,
SLC5A3, SUMO1, SYNGAP1, YWHAE

Link: http://amigo.geneontology.org/amigo/term/GO:0015459
